# Cytogenetically normal acute myeloid leukemia

Organism: Homo sapiens
Source: Enrichr library DisGeNET
Set type: genes associated with a disease
Resource: https://www.disgenet.org

Genes (63):
- ABCB1 (ATP binding cassette subfamily B member 1)
- ABCG2 (ATP binding cassette subfamily G member 2 (JR blood group))
- ASXL1 (ASXL transcriptional regulator 1)
- ATN1 (atrophin 1)
- ATP1B1 (ATPase Na+/K+ transporting subunit beta 1)
- BAALC (BAALC binder of MAP3K1 and KLF4)
- BCOR (BCL6 corepressor)
- BDH2 (3-hydroxybutyrate dehydrogenase 2)
- BLNK (B cell linker)
- CBFA2T3 (CBFA2/RUNX1 partner transcriptional co-repressor 3)
- CCR7 (C-C motif chemokine receptor 7)
- CD200 (CD200 molecule)
- CD34 (CD34 molecule)
- CDH1 (cadherin 1)
- CDKN2A (cyclin dependent kinase inhibitor 2A)
- CEBPA (CCAAT enhancer binding protein alpha)
- DNMT3A (DNA methyltransferase 3 alpha)
- DNMT3B (DNA methyltransferase 3 beta)
- ELN (elastin)
- ERG (ETS transcription factor ERG)
- FLT3 (fms related receptor tyrosine kinase 3)
- FSD1 (fibronectin type III and SPRY domain containing 1)
- FSD1L (fibronectin type III and SPRY domain containing 1 like)
- FUT4 (fucosyltransferase 4)
- GAS6 (growth arrest specific 6)
- GATA2 (GATA binding protein 2)
- GLIS2 (GLIS family zinc finger 2)
- HIF1A (hypoxia inducible factor 1 subunit alpha)
- HOPX (HOP homeobox)
- HOXA@ (homeobox A cluster)
- HOXB@ (homeobox B cluster)
- IDH1 (isocitrate dehydrogenase (NADP(+)) 1)
- IDH2 (isocitrate dehydrogenase (NADP(+)) 2)
- ITPR2 (inositol 1,4,5-trisphosphate receptor type 2)
- JAK2 (Janus kinase 2)
- KMT2A (lysine methyltransferase 2A)
- LCN2 (lipocalin 2)
- LEF1 (lymphoid enhancer binding factor 1)
- MAPKBP1 (mitogen-activated protein kinase binding protein 1)
- MECOM (MDS1 and EVI1 complex locus)
- MIR155 (microRNA 155)
- MIR188 (microRNA 188)
- MIR3151 (microRNA 3151)
- MIR424 (microRNA 424)
- MIR486-1 (microRNA 486-1)
- MIRLET7A2 (microRNA let-7a-2)
- MN1 (MN1 proto-oncogene, transcriptional regulator)
- MT-CO2 (mitochondrially encoded cytochrome c oxidase II)
- NCAM1 (neural cell adhesion molecule 1)
- NKD1 (NKD inhibitor of Wnt signaling pathway 1)
- NME1 (NME/NM23 nucleoside diphosphate kinase 1)
- NME2 (NME/NM23 nucleoside diphosphate kinase 2)
- NPM1 (nucleophosmin 1)
- NRAS (NRAS proto-oncogene, GTPase)
- PBX3 (PBX homeobox 3)
- PDCD7 (programmed cell death 7)
- PHF23 (PHD finger protein 23)
- RNF217 (ring finger protein 217)
- RUNX1 (RUNX family transcription factor 1)
- TAM (Myeloproliferative syndrome, transient (transient abnormal)
- TET2 (tet methylcytosine dioxygenase 2)
- TP53 (tumor protein p53)
- WT1 (WT1 transcription factor)
